ureter urothelium development
Rattus norvegicus, Gene Ontology annotations

The process whose specific outcome is the progression of the urothelium of the ureter over time, from its formation to the mature structure. The urothelium is an epithelium that makes up the epithelial tube of the ureter.

Identifier: GO:0072190
Synonyms: ureter epithelium development
Parent terms: is a epithelium development; part of ureter development
Aspect: biological process
Evidence codes: IEA electronic annotation; ISO sequence orthology; ISS sequence or structural similarity

Genes annotated directly (2):
- Osr1 (odd-skipped related transcription factor 1): involved in, ISS; ISO
- Sox9 (SRY-box transcription factor 9): involved in, IEA; ISO
